# Diphenylpyraline H1-Antihistamine Action

Organism: Mus musculus
Source: PathWhiz, Enrichment Map gene sets
Note: members projected from human orthologs

Genes (8):
- Prkcb (protein kinase C, beta)
- Itpr1 (inositol 1,4,5-trisphosphate receptor 1)
- Nfkb1 (nuclear factor of kappa light polypeptide gene enhancer in B cells 1, p105)
- Gnaq (guanine nucleotide binding protein, alpha q polypeptide)
- Gng2 (guanine nucleotide binding protein (G protein), gamma 2)
- Hrh1 (histamine receptor H1)
- Gnb1 (guanine nucleotide binding protein (G protein), beta 1)
- Plcb1 (phospholipase C, beta 1)

Identifier: PW059841
